Organism: Arabidopsis thaliana
Source: miEAA, miRBase Seed family mature

microRNAs (1):
ath-miR851-3p

microRNA set: GGGUGGC
